PMC2976970__F3
Homo sapiens, Harmonizome dataset PFOCR Pathway Figure Associations 2024

Protein-protein interaction map of Notch transcription modifiers (Pathway Figure Optical Character Recognition, )

Study: PMC2976970
Link: https://pfocr.wikipathways.org/figures/PMC2976970__F3.html
Set type: pathway
Association: protein-pathway associations extracted from figures in published literature
Measurement: association by literature curation

Genes (14):
CDK8, CDK9, DMAP1, HEPH, MED17, MYB, RPL19, RPL6, RPS17, RPS9, SIN3A, SMG1, TTK, UPF2
